Compound: SB-742457
Species: Homo sapiens
Database: DSigDB
Evidence: ChEMBL activity

Targets (1):
- HTR6 (5-hydroxytryptamine receptor 6)
